# ZBED9 (SCAN domain containing 3)

Organism: Homo sapiens
Source: ChEA3 tissue library, osteoblast
Content: genes co-expressed with the factor in samples of this tissue

Co-expressed genes (300):
SPATS2, USP43, ITGB4, MDFI, PDE6B, IGF2BP3, B3GNT5, KRT8, TFEB, CDC34, KIF5A, SPNS3, GDPD1, SLC12A5, ANXA3, ISYNA1, NPW, LAMP3, EPHA2, MAP1LC3A, DDX11L9, ITM2C, ALOX5AP, DUX4L26, HSF1,
CERS4, ABCC6P2, UQCC1, MARK4, SHF, FAM53C, DENND2A, ZNF358, FAHD2B, BRSK2, FZD2, KCNMB4, MPST, TLE5, COL4A6, DNM1, FOXP4, SNCA, RPL13, CCDC88C, UBALD1, PMAIP1, H1-10, TACSTD2, TMEM237,
RBM38, GCNT2, PLEKHG4B, NEDD4L, CRACDL, RPL8, NRK, SINHCAFP1, ACHE, RAC3, ZNF787, OGDHL, NFE2L3, PIANP, JAGN1, CALCR, SINHCAF, FAM171A2, SNRPN, TNIP1, DYSF, UBTD1, UCHL1, UBAC1, UCP2,
EEF1G, NFKBIE, REEP2, PRKCQ, CACNA2D4, INAVA, PKIB, MATN3, COL6A5, SLC7A4, F12, PNMT, TSPAN6, KCNK3, IFNLR1, TLE2, STK10, PTOV1, FBLL1, YBX3, STX5, NAT14, TSPAN9, RP11-728K20.1, LLGL2,
ING4, GTF2E1, COL9A2, RPL5, DFFA, NGRN, B4GALNT4, SLC25A23, RACK1, RPL26P19, MED15P9, TJP3, MYRF, REEP6, CARD11, TRAF4, SLC25A38, ZNF768, RPL7A, PPP1R16B, ST3GAL6, RPS3, POLR3G, LHFPL1, TSPAN5,
FAAP20, PCDHA5, SLC35F2, POU2F2, CORO2A, FSD1, SYNGR2, NECAP2, ARAP3, NECTIN2, PRKAB1, SLC50A1, SH2D3C, HOMEZ, CLUHP4, CCND3, HNRNPC, JUP, OLAH, AGPAT2, HCAR3, ETNK2, AP000304.12, SCO1, ZNF414,
IL31RA, NHERF1, SIPA1, EIF3L, RBM4, PXDNL, RPL18A, LIMD2, SYTL4, SP110, QPRT, AHCY, ATP6V0A4, PTDSS2, C12orf43, PCDHA12, MC4R, HES7, RPS3AP5, F11R, ALKBH1, PCDHA14, TMEM238, CTU1, DUSP11,
F2RL2, CYTL1, RSL1D1, GOT2, RPL4, RPL10, DBNDD1, ARAP2, IGF2BP1, KLHDC3, RPSA, INPP5D, RPL28, AEN, MMRN1, EBI3, NCR3, PRKCZ, TMEM63C, RPL18, WIPI2, VANGL2, PLTP, NIPSNAP1, CT47A12,
SEPTIN6, FAR2P4, IP6K2, HMGN2P15, CALY, DCAKD, ZNF580, RPL27, PLCB2, GPR55, C14orf119, PSD, LARGE2, PLPP2, PDLIM3, SLC25A1, OAZ2, CD82, NME3, NOL4L, CHAT, ABCC6P1, CD34, PRDX2, MAP3K9,
GSTP1, CUEDC2, TTLL6, CCNB1IP1, CADM4, SEPTIN4, CEACAMP1, FLI1, STXBP2, KIAA1958, CDIP1, PDLIM1, SENP3, TIPE1, ACOD1, AC009133.22, HIF3A, RPL36, TUBB8, MRPL44, ETV4, DRG2, RPS8, RPS6, SH3BP1,
RPL35, GPN2, PCDHAC2, ARFIP2, AUP1, UBE2J2, CCDC106, SDK1, C1orf35, GNB5, WDR72, TERF2, SCRN1, CYP2S1, MAF1, SPINK5, ILRUN, COL4A5, AL034550.1, ZNF581, CPVL, POTEI, SEZ6L2, ARSL, SLAMF7,
TRIR, SAMD10, PIK3CD, THAP3, TSEN34, CDKL2, C2CD4C, CPTP, SPTBN2, HDAC1, PGLS, RPL27A, HYAL3, PPY, UBE2I, TMEM68, PSPN, PCDHAC1, GLO1, GLRA4, NME4, GRHL3, MGARP, PRDX6, TMEM51
